MITF (melanocyte inducing transcription factor) (part 1 of 5)
Homo sapiens, TFLink, small- and large-scale evidence

Targets (14681):
PRDM12, IL4R, MMD, PTX3, PRDX2, BAG4, SLC25A53, IRX3, CFAP57, GRM3, ABCC5, CYGB, SNN, TXNDC15, TRPC4AP, ZNF57, JMY, ATG4C, ANKRD20A4P, ZNF134, LRP3, ARHGEF7, ABCC3, PALM3, SOCS4,
ERP27, LEPROT, GTF2I, CLYBL, NKAPD1, PPARA, ING5, NUP214, USP45, SALL1, SMTN, ZWILCH, ADAR, FLVCR2, HIGD2B, AURKA, SASH3, PLB1, RANBP3, SNX33, SCGB2B2, ABL1, IMPA2, ANKRD26, OMA1,
NDUFB3, LSP1, LHFPL7, EMSY, TRAF4, CHRNB3, BUD31, MRPL50, VEZT, DDX27, MYO5C, TCHP, DNTTIP1, PDGFA, GTF3C4, SAMM50, ADIPOR2, FRA10AC1, FLAD1, B4GALNT3, GNL3, TNRC6A, POC1A, ZNF524, NFASC,
PPRC1, TRBV6-5, AGA, LOX, DPH5, AIDA, RMND5A, TMEM86A, LIMD2, PGK1, POLE3, NDRG1, PLCD1, ZMYM5, CRYBG1, LGALS1, ZNF517, DPP8, TAGLN, SCEL, ANAPC15, ZNF410, ABTB3, CHKB-CPT1B, PSMA5,
MRRF, TZMP1, ARHGEF25, CHST3, ZNF445, PLXNA2, ALG5, RUSC2, SYTL1, PUSL1, CTC1, ANKRD63, TMTC3, ZNF827, EBPL, MEFV, PCBD2, CSMD3, HELT, NKPD1, CHST6, ATXN2, PPM1H, SYNRG, CD3E,
MT1G, CDC20B, SUMF1, TCEAL8, CREB3L4, SDR39U1, COMMD3-BMI1, C1orf74, KRTAP19-1, ZIC5, ANKLE1, SLC35E3, ANG, NT5C1B, CENPL, NRP2, SLC18A1, STXBP1, TAPT1, NIPSNAP3A, ZDHHC17, DHDDS, BSCL2, MIA, USP9X,
SKIC3, TBC1D2, ABHD11, NPR3, ST8SIA1, LMNB2, DZIP1L, FADS3, RTTN, ATP6V1A, ARPC4, PMEPA1, PCDH10, MGAT4D, SNRPG, BAZ1A, LINC02694, BRD10, CDC23, JPH1, EFCAB12, C4orf46, ABCC10, POLR2A, BPTF,
ST6GALNAC6, CCDC71L, MTMR4, LYSMD3, VEGFC, UNC13D, SLITRK3, CIROZ, MIGA2, CCRL2, TMEM94, SLC17A3, ZFHX2, REV3L, TEAD3, RRP36, PIGQ, HBE1, TUT1, CPD, ACTN3, ACBD6, EIF4ENIF1, CPEB2, RNF175,
ADAMTS17, SPAG8, MUS81, PM20D1, HSPA1A, CDKL2, AHCYL2, CDHR1, SKAP2, ATP10D, AFDN, FGF18, GSTK1, PRUNE2, ZNF385B, TUBGCP5, LGI3, PNRC1, ATP1A4, ADAMTS13, NDUFB2, PRMT2, DAP3, MYOZ3, INCA1,
COL9A3, PDE8B, DNAJB4, MCUB, MORN2, REX1BD, DHCR7, DSE, MRPL15, TMEM175, SPCS3, SERPINE2, TPPP, ZNF321P, PNLDC1, PBK, FIP1L1, GMEB2, CUL3, SGSH, SHROOM4, EOLA2, SLC2A12, LHFPL2, NIT1,
SLITRK4, CXXC5, DSCAML1, EFL1, SCCPDH, MEN1, NOP14, NLRC5, FAM194C, NEURL2, AGO4, MSRB1, ALDH1A2, ACE2, TPGS1, XPNPEP3, OTOS, NUMA1, KRTAP9-4, POLDIP2, LOXL1, ZNF558, ICAM3, MAP4K4, PRPH,
HJV, MCCC1, LBP, TMEM14B, NUF2, ZNF580, SLC35F5, KAZN, DMAP1, CXCL13, VPS4A, GPD2, TFCP2L1, MPPED2, PSD4, ZNF200, TRBV7-7, VSIG10L, ZNF525, ZCCHC8, CBLL1, BNIP2, ZCCHC14, KCTD6, UBXN8,
STXBP4, HOXA9, RPL29, PHF19, ATG9B, NTRK1, GAL3ST1, CDON, ITGA3, TRMO, PPP2R1B, COX6A1, MST1, CCDC82, PEMT, TMEM216, JADE1, BAIAP2, N4BP3, ACTBL2, INTS10, HSPBP1, KATNB1, JRKL, TCHH,
SPTB, CDK19, RAD51AP2, DDX43, LEFTY2, DRC1, ZNF346, NCEH1, FAM53C, AARS1, GRIPAP1, UBXN7, DKK3, COLEC11, BTF3L4, ZGPAT, EEF1AKMT3, KRT86, ITPRIPL1, C1orf232, EPB41, LRRC32, R3HDM4, SLC4A8, SPP1,
USP14, ELP4, GHR, FOLR3, FANCB, DIPK2B, SMYD4, PNKD, SH3BGR, DAZAP1, IER2, LPGAT1, TDRD7, DNAAF9, PARP8, TBCA, BOD1L1, ZNF20, PRXL2B, PYDC1, SPNS2, LRRC36, RPS4Y1, LINGO2, GNAI1,
LMF1, FEZ1, FGGY, CFAP298-TCP10L, KCTD8, UBL4B, LATS2, FAM234B, ZBED4, PHLDB1, OS9, ZNF568, UBE2N, DHRS9, MARCKS, SEC61B, HACL2, SIGLEC6, MAP2K4, RBM47, TTC27, SNX7, PBX4, MARCKSL1, TAF11,
EXOC8, PANK2, LOC100505841, ZBTB7C, RNASE11, PRICKLE3, KRTAP9-3, TCP11L2, RNF20, CGGBP1, UQCC2, SLC38A11, CHCHD2, STX8, FGFR4, PRICKLE2, TSFM, AKAP1, DGKI, DELEC1, TNP1, UGT1A1, ABCF1, SLC22A12, EIF2B2,
ARHGAP9, LRRC57, HFE, HPS6, CHGB, VPS45, TECPR1, POLR1F, RPL19, MKLN1, ITGB1, EIF4A1, SLC13A5, CABCOCO1, TPRN, OR4D2, EPHB1, RDH14, CDH11, XPO4, F7, PHF6, DYRK1B, SPIN1, CCDC117,
CDKN2D, PNPLA4, MMACHC, YPEL4, LLGL2, TYRO3, KGD4, PPP1R17, ZNF280B, ABITRAM, ATXN1L, TICAM1, RSRC2, WDR73, PHF2, EVC2, TEAD4, AMIGO1, JKAMP, PBXIP1, KLHL28, IER3, MMP23B, PWWP3A, CYB5R3,
LZTS2, MRPL38, TPRA1, TOX2, CLDN6, ABCA5, GAS2L3, ANKRD62, RBMS2, TECR, RIOX1, FAM117B, CDH10, TRMT61B, ZNF106, PLK1, ZNF76, RASSF10, FPGT, OIP5, KIFC3, CFAP52, SEC14L2, LRRC49, ZFHX4,
PCDHA13, FMR1, RDH16, DDX39B, SCGB3A2, ZNF283, TOMM20, GTPBP4, MIDEAS, TBC1D20, KIAA0408, ID2, SGTA, ST20, CYTH1, PIK3C2B, FAM111B, SLFN5, HPS4, EMILIN2, TRBV6-6, CHCHD10, HESX1, RABIF, SH3PXD2B,
CSNK2A1, PPP1R14B, NUDT8, RTRAF, ARHGAP8, CCDC38, NACC2, WDR12, ENPP2, POLA1, SPIN3, TPSB2, DMTN, FRAT2, NFE2, CACYBP, RASSF1, TMEM237, KCNQ5, DGCR8, ARID4B, SPMAP2L, KCNC1, NR1H3, TCF19,
SMIM43, VGLL4, ATG9A, ATG2A, GOLGA2, S100A3, RABL6, APCDD1, CLDN18, SLC37A1, TBC1D5, TSLIG1, ANGEL2, RNF187, TMEM179B, SPOUT1, DYNLT2B, AHSA1, RDH10, PURA, SPATS2L, ARHGAP11A, CCR7, SNTB2, PAQR4,
TTI1, C1GALT1C1, HOGA1, MTARC2, HAND2, GPRIN2, FBXO5, UCKL1, LRRC4, ZNF513, CACNA1H, FBLN2, CEP170B, BPIFB6, GALNT9, BIRC6, UQCRHL, SF1, SLC1A4, RPL3L, FKTN, PITPNM2, ATP2C1, H2AZ2, CENPF,
ATG14, WLS, RNASE1, SMO, MYO18A, KIF3B, CNTNAP5, SLC27A5, RILPL2, HMX3, SETX, STAP2, CCDC88B, LAG3, RAB34, NFKBIE, GLI2, ADGRL4, ZSCAN1, RWDD2A, SEC14L1, AMDHD2, GJD2, ZNF701, ZNF648,
VAMP1, ACADS, PTH2R, ZNF594, SFR1, ARL4C, DNASE2B, RAX, CDH17, MGAM2, ZNF630, DNAH17, CLEC17A, ALS2CL, TSNAX, FBXL13, ZFHX3, IL19, SWI5, SRGAP1, EVI5L, SSR2, ANP32E, POLR3H, MRPS10,
ATP6AP1L, DST, PDZD7, CSRP2, CRACR2B, CSNK1G1, SPPL2A, TNC, AKAP8L, DHX58, MRPS22, G6PC3, TMEM43, EHMT1, CTDSPL, ARID4A, ECHDC2, CTDSPL2, FAM110A, ANLN, RALGAPA2, RDH8, FMNL3, TYMP, BUB1B,
HSD17B14, OR10J5, REG1B, KNSTRN, GRAMD1B, NPW, PHKG1, MAPK10, DRC5, PHKB, RCCD1, CCDC39, FBXO17, BRF1, S1PR1, HOXD12, FMN2, FBLN7, NIM1K, CYB561D2, FBXW8, ABHD10, RTL6, USP13, SRFBP1,
HSD17B10, STN1, EFEMP1, TMEM229B, NEO1, NCOA2, WFDC12, ADAMTS16, CTNND1, COQ4, NICOL1, CADPS, MUC19, KANK4, CBLN3, PRPF40B, PCDHAC1, CFAP97, SCMH1, TMEM62, TPK1, TRDV3, CAST, ZNF34, TRIM52,
CRYZ, KRTCAP3, TRIP6, ARFIP2, RAB4A, GPRIN3, WDR53, NR1I2, ZNF692, HGH1, SIRT2, RRN3, KDM7A, DEPP1, NPEPPS, C19orf18, XKR4, SLC71A3P, RPL6, CUBN, RPS6, HLCS, VPS28, OBSL1, GAB4,
GCM1, PLEKHF1, MORF4L1, AK5, GDF5-AS1, H1-1, MLPH, MAB21L3, ABCA4, SPRED3, TDRKH, A4GALT, DENND1A, CRYBB2, HNRNPH2, HIPK3, MYO1B, CD53, USPL1, BFSP1, CHN1, ANKMY1, HEBP1, CAMTA2, PNPLA6,
MAN1C1, ZNF512B, MRPL37, CKS2, DAP, PRTFDC1, CBY1, FZD1, EEF1E1, PPP1R11, TMEM201, GUK1, MAML2, PCSK7, MRPS9, MUTYH, ACCSL, FBXL15, SLC61A1, ISYNA1, GNL3L, IL4I1, NLRP6, ADARB1, FAM3A,
DNAJA4, SLC38A7, PPFIBP2, VSIG10, DNAJB2, EIF5A2, KLF12, CORO1C, SNRPE, SNRPF, ZNF318, ZNF324, MT-CO3, CCDC148, KLC1, CDC42EP1, RNASET2, C18orf32, ENOX1, ELAC1, RXRG, AOPEP, DCXR, ARMC5, ZNRD2,
GPRC6A, TEX48, ZNF345, RCSD1, ZNF395, AKAP6, RNF212B, ATL2, DDX41, TRAK2, CD276, EVI5, NELL1, RGS18, AGBL4, MMADHC, BAD, SRRT, CSTF1, POLR2D, CYP2E1, KMT2A, LRP2, HSD17B6, SPATA2L,
ZBTB18, ZNF195, STRAP, SLC10A7, CSRNP1, SCO1, SLC7A6, SPAG1, CLK3, TNFRSF18, GLG1, TMEM61, IRS2, PPA1, RPS6KA2, CC2D1B, UBB, TPI1, ANKDD1A, BMF, UBE2L5, EHD2, TSTD2, ACTL7A, IL20,
BEX2, SCNN1B, TEDDM1, SPOCK3, STK38L, GLI3, CCT7, POLR2K, NES, MT-ND6, NPIPB2, MCRIP1, SLC7A7, CHAF1A, PSD, LYSMD1, GTF3C3, UHRF1, BLK, CNTN1, UTS2B, CSMD2, EVPL, PKD1L2, RBMS3,
PTPRH, ZNF256, GLRB, ADARB2, UBE2E1, SPTLC2, TUBB2B, SPIRE1, IPO7, DPP4, OGG1, WDR26, SH2D2A, CIMAP3, GJA5, DENND6B, CIART, SLC26A10P, KIAA0040, OSBPL6, TBL1XR1, OFCC1, SETD3, SRP14, GRK4,
NKIRAS2, SLC66A1LP, PDHX, CASP8, SCHIP1, COASY, RAB26, CSF1, IFT20, UBE3B, FLII, NFE2L2, ABCC2, KCNJ4, TTC13, DUSP4, ST3GAL6, LGR4, RNF38, KLK4, NPRL2, RNF180, KCNAB2, TACC2, NOL9,
ZNF514, WNT1, PRR16, MAP4, COMMD4, GPM6A, EYA1, C11orf91, DYRK3, TGS1, ADCY5, GPR15LG, PLS3, ZNF747, BAZ2A, QSOX1, THNSL1, MECOM, PKN2, KCTD17, MKI67, RCHY1, MGRN1, OPA1, PADI3,
CLSTN3, USP48, TMCO4, C11orf71, USP31, PROKR1, EXTL3, PACSIN3, ARTN, SUGP1, P4HA1, ADGRF1, ROBO3, OR5I1, AKAP19, ARMH2, VPS52, WAC, PDGFD, ZNF593, DLG4, UPF3B, ZNF800, ZFP92, TRBV2,
SLC47A1, CNOT10, HRH1, FAM228A, IRS4, SURF2, RAX2, CASKIN2, TSEN54, SLC6A3, TMEM260, ARHGAP1, COA1, ATOX1, GRTP1, WNT11, WDR74, ZCCHC2, APLP2, CEP89, OLAH, DNM3, NDUFB11, ST3GAL1, KDM1B,
KIF26B, GYG1, U2AF2, CHST13, ASIC4, DDIT4L, SPMIP4, LOC114841037, CINP, MYEOV, FLNA, TENM2, MAPKAP1, SND1, TMED8, NKX6-2, ARID3B, COXFA4L2, ZFTRAF1, FAM171B, ELF2, DYNLT2, PCGF2, DOK4, ASPHD1,
RAB3IP, SNX18, CCDC3, PRR25, TESPA1, STARD10, CREBL2, NUP133, DHFR2, RSPH9, IGKC, ZKSCAN7, DYNC1I2, RIC8B, ELFN2, SLC39A11, ZNF775, MED1, BMAL1, OTUD7A, TMPRSS5, VNN3P, MAGI2, TRIM16, RPL41,
FAF1, HAS1, WDR19, RHOBTB1, KLHL23, NMRAL1, CMC4, DCLK2, INMT, PRRG1, TMEM192, ZNF724, ZMYM6, SIGLEC8, DENND1C, RALGAPB, FLOT2, ACY3, OR1N2, RSPRY1, TARBP2, RASGRP3, GPR108, ABCC11, H1-0,
ME1, LEMD3, GPR146, EXTL2, SLC15A4, CES3, C10orf67, SAR1B, DUS4L, SLC7A6OS, EEF1AKMT2, CCT2, IFI44L, STING1, KCNN3, LETM2, SLC2A6, EML3, CNRIP1, P2RX1, DHRS11, PEX19, ULBP2, CNOT2, GJB1,
FANCD2, ELK3, RANBP2, GPR148, SLC30A1, LRP6, EDEM3, SNAI2, JAKMIP3, GNE, PALB2, NLGN3, GTF3C6, GTF2IRD1, FGR, ZFP37, ACOXL, MOB3A, ARHGAP45, SEMA5A, BTN3A3, ZNF627, ALDH16A1, YRDC, AZI2,
TOMM22, MYCBP2, PRICKLE1, RPL18, NCOA5, IQCJ, STARD6, CCNB1IP1, SLC5A1, TJP3, TTYH1, GPKOW, KLHL7, SLC39A3, SACK1D, MIS18BP1, SYK, MTCL3, PIK3CA, EFCAB5, NPB, NDUFV1, SLC8A1, CADM4, ZC2HC1C,
ARID1A, GON4L, TOMM40, ARID5A, GID4, SCAMP1, ERICH6, CLIC3, POMT1, ARID2, NAE1, MRPL19, TUBGCP6, LASP1, KRT73, C1QL2, LPAR2, KDM6B, PPIC, SYCP2, ATRIP, TULP4, PRPF39, ZNF614, NUAK1,
SCD, MEIS1, POLA2, MED26, JMJD1C, SORD, NOLC1, CCDC126, TOR1AIP2, GGN, TBR1, TRAF3IP3, CDC37L1, PGPEP1L, CHRM1, CDS2, HPS5, PATZ1, EEPD1, FAT1, PATJ, P2RY2, NXT1, PIK3R3, DBX1,
SMC6, CNST, LCTL, MCF2L, HELZ2, SEC22C, F11, RAB11FIP2, CRYL1, NDC1, SACK1A, SIK2, CCL17, PRSS41, RASSF4, PALD1, ZNF584, NYAP1, RPL39L, CYC1, PRR15L, CSF3, KIAA0930, OLA1, ANKRD10,
HAND1, LDHAL6A, BNC1, MFAP2, RIT1, MMP20, IP6K3, SAC3D1, XPO6, PHB1, CA5A, TAB1, POLN, DUSP11, MTREX, DNAAF4, ILDR1, DDAH1, NEURL1, TRMT61A, NRSN1, ATP1B1, GOLM2, PRPF8, MACC1,
PTGER2, KLF7, RAB1A, CYFIP2, FAM167A, PAPOLA, JOSD1, TCF7L1, PATL1, RNF26, ZNF266, NBAS, GPR160, LMOD3, PSMD1, OSBPL3, IRF2BP2, LPP, TRBV7-6, MAN1A1, BARX1, PLPBP, LYPD3, TNFSF10, ZNF682,
FOCAD, ZSWIM3, DACH2, RTP5, SCNN1D, CLEC2D, KISS1R, KIF22, COL6A2, HFM1, ZBTB26, CKS1B, DMRT2, CDKN2A, HOXC13, USP39, IQSEC1, POR, LZTFL1, ZDHHC13, CCDC68, ZNF628, SEC31B, STXBP5, HAO1,
BLOC1S5-TXNDC5, USP8, RAD9A, CDCA5, FH, TMEM40, TARS1, SLC19A1, TP53BP2, NCAPH, SLK, KCNN4, PRKAG1, PWP1, ZCCHC10, ZNF540, SMU1, REV1, RIPK2, C2orf15, KMT2C, GP6, DCAKD, MXRA7, BLMH,
CMC2, ALDH2, TRIP4, LIPE, FAH, PRR12, SLC44A4, H2AC20, RUVBL2, DCTN5, TRMT5, BABAM2, AP5B1, NDUFA11, C1QTNF5, JADE2, GEN1, USP28, PFN4, TSC22D1, FAM240A, C19orf25, SPATA1, NCF2, PLEKHA4,
TACO1, KRT17, PRPF6, CSPP1, HSPA6, EBF3, TBX15, RHOG, ACOX2, SS18, HBP1, DDX55, YIPF4, CAV2, TSSK4, CALB1, ATP6V0A2, LRRIQ3, SYT6, NFE2L1, FAM229A, TMEM42, UBE2L6, ZNF302, ESCO1,
ARRDC4, SIX2, NOXO1, TRAPPC2, TAF6, UBAP1, HS2ST1, FBXO11, RPS29, ACTR3, AAGAB, TRAP1, ADCK1, NDUFB6, TMEM52, TP53TG3, PSMB3, SAV1, FBN3, LAMB3, ZNF337, INTS5, MVP, AURKB, TRGJP,
RPAP2, KDM2B, TJAP1, SRPK1, NTN4, ROR2, CRIM1, MMP24, ZNF551, FAM187B, RNF139, AP1G1, ELP5, APOBEC3G, SLC22A1, LIN7B, LIMD1, ACER3, ISLR2, CXCR5, TPP1, RGS6, KIF13B, GALK2, C22orf39,
NDUFB4, CTDSP2, PJA1, NGLY1, THUMPD2, BIN3, ENY2, ORC2, TPRKB, AKAP17A, TPH2, SKIC8, CACUL1, FYB2, TNRC18, PACSIN2, ZC3H14, COX17, RWDD3, NMNAT1, DHRS1, ZNF114, ODAD3, MAP2K3, NIPA2,
FAM185A, G2E3, ANKRD60, SLC31A1, PAPOLG, CA12, FNBP1, PEX10, MR1, THUMPD1, SELENBP1, ZFP30, MYLIP, ZNF875, SNRNP35, PYROXD1, MAT2B, SLC45A2, RBMXL1, ZNF449, BCAR1, VPS4B, MYBPHL, VPS33B, ZNF317,
TLE1, LAP3, RECQL, MYO9B, ODR4, TF, WIPI2, SLC25A25, RPL23, MYH3, TENT2, NFIC, GMCL1, PTPN5, CAAP1, TMEM165, ERGIC3, ACAP2, TRBV5-3, PCBP2, PDIK1L, LSM2, ABCB5, MXRA8, NEUROG2,
CIBAR1, FKBP2, CD96, ATP8B3, LCLAT1, GMPR, RAPGEFL1, SIX3, UMODL1, KCNIP1, DOCK9, UBXN1, UNC50, PGAM2, C1QTNF12, FAM186A, FSCN1, VDR, NAB2, GDPD5, ETF1, AFG3L2, RND3, PGD, SLC5A10,
USP27X, AIF1L, KCTD9, FBXW11, NFKBIB, RPL30, ARFGEF2, MRS2, AIG1, GUCY1A2, TMEM91, ARHGEF11, SH3TC1, P3H1, CAPZA2, ZNF821, TMEM183A, SRSF2, TXNDC11, FIG4, TCERG1L, CCDC163, GALNS, DYNLRB2, COQ10B,
KIAA1586, ARL2BP, SNAP29, GPR101, TBC1D7, ACSBG2, PLXNC1, FNDC3B, STK26, KCNA1, SLC35B4, H2BC26, SGK2, RNF115, AFF1, LSM1, SNRNP40, ANKRD44, TAF1C, BCL9, SH2D5, ZFP36L1, NANP, CELF2, GRIN2D,
ADGRA3, STAR, TMEM200C, DHX8, TEX29, AMACR, SERINC3, TMEM256-PLSCR3, FANK1, RXFP3, MROH5, ITK, IL23R, MRPL20, GGCT, HMGN4, NLK, CLIC1, NIN, LAT, TMC2, TAX1BP1, CDK11A, CDKN2B, CIB4,
FIGNL1, CD46, CDH4, NTN1, RNF207, FAM204A, EDA, TMIGD3, GCLM, PSRC1, NDUFAF8, ABHD14A, UNC119, IFT56, SRGAP2B, F8, CHCHD3, THAP12, CGAS, HINFP, METTL15, SESN3, TGM5, ABCB9, CAND2,
CHCHD1, TRIM4, MYO3B, PROM1, PLIN3, LRRC8E, CXorf58, NFKBID, TROAP, A2M, HIC2, MRPL12, ARL4A, LOXL2, CYP46A1, SNTG2, GPAT3, GPR153, GCM2, CORO2B, RBL1, TJP1, RNF19B, LCK, BATF2,
THAP9, C3orf38, DYRK1A, ERI2, CACTIN, SUCLA2, ABCB10, SDF4, HHAT, PCSK2, PDIA6, CEMIP, KBTBD4, PDXDC1, MYO15B, RAB33A, FDXACB1, IQCM, FAM3B, HACD2, SF3B2, PRRC2A, PPP2R5B, CDH26, PFKM,
CARD14, NENF, ARHGEF39, SLC17A7, IRAK2, C1QTNF7, AKAP13, INO80D, PLD5, SLC6A1, GEMIN2, ONECUT3, PGS1, MOV10, PLCB1, RAPSN, NDUFV3, NDUFA2, MICALL1, ECH1, CCER1, GTF2F2, HINT1, MARCHF4, ABCG5,
EFEMP2, RASSF3, BNIPL, CLIP1, CCDC40, KCNA5, MYL6B, DCTN3, DEFB1, IQUB, CARD19, MLXIPL, ZNF563, ARMCX2, GP1BB, AQR, PAFAH1B2, SGMS2, ARPC2, SHMT1, CTBS, USP42, LGALS3, SDHAF3, RB1,
CHCHD7, MTIF2, C5, RSU1, CPEB1, PUF60, DCAF7, ASB8, ZFYVE27, GSDMD, ACOT11, XPC, DYNC2I1, CNOT3, SRRD, RAB3IL1, TTC3, RAB5B, ARHGAP28, HIVEP2, DLC1, NECAP2, GPX4, NIPSNAP1, ULBP1,
PLRG1, B4GALNT1, PLPP1, STYK1, PRMT3, PCSK5, DERPC, CXCL2, KIF15, SLC38A8, CDK5, DHX36, SCNM1, BIN2, RPS27L, GPR137C, ZNF626, RNF216, SAXO6, CNOT8, RPS13, CPNE8, ARHGAP24, UBXN11, CSDE1,
ZMAT3, TAGAP, UBAP2, NSD2, ADAMTS1, MYL11, LHB, KIAA0319L, CREG1, FAM78A, RPL22, CAPG, ORC1, ZNF852, SLC25A43, ELK4, TBC1D10C, CHD6, RTL5, ZFR2, HDIP1, ATP5MF-PTCD1, CAPS, LSR, SEPTIN8,
PIK3CD, CDKN2AIP, SCML1, SLFN12L, ADD3, GRK3, GSX1, GPC2, LRIG1, IMMP1L, CEPT1, ASPSCR1, MCC, FAM180A, C8G, GARRE1, ATOSB, CCT6B, WNT5B, IL13, CEP290, N4BP2, GRK1, BRWD3, RPL27A,
BMP2K, NF1, LONP2, EFS, STPG4, LRRC46, PRIM2, LRRC42, PASK, ABRACL, TRAPPC4, CLCC1, ANAPC1, PPP2CB, ATP10A, RNF146, AQP2, NOPCHAP1, SUCLG2, ECHDC3, TAF5L, MOB3C, C1orf21, RHPN1, SLC9A1,
ZFP1, ZNF385D, POLR3A, SLC71A1, SLC50A1, HDAC10, ZDHHC11, SYNJ2BP-COX16, FMNL2, PGPEP1, ZNF263, PSMD12, DUSP3, INO80E, TIGD7, TRIM65, NOC2L, C9, PYCR2, MAP2K5, MTMR2, IFT80, CPLANE2, AP1S2, CDKL1,
STK32B, THEMIS2, LUC7L, ITPRIPL2, PSMD4, ALKBH6, MED7, FAM151B, UQCC6, UNC45A, ZFAND4, APAF1, TOM1, LYNX1, CMIP, RAPGEF1, A2ML1, FSAF1, MRPL36, MRFAP1L1, SSC4D, SKIL, HNMT, CFAP161, NAA16,
ATXN1, IL12RB2, SAMD4B, LFNG, KIF3A, LONRF3, TMEM272, ACKR2, HECTD4, POFUT3, MKX, TIMM44, RCBTB2, ZNF888, CIAO2A, ATR, ZNF589, CNIH1, FAM86B2, REXO1, CHKB, ANKAR, SLIT1, RHCE, PKM,
COX11, CMTM6, ZSWIM6, CPNE1, DLAT, TALDO1, CEP112, CETN2, PIF1, TGFB1, RSRC1, CDCA7L, DNAJC2, PLP1, KPNA1, FNDC3A, GTF2A2, TEX53, MAU2, ARL9, EIF2D, TRIM39, TRMT112, FKRP, FLRT1,
COX4I2, PDILT, CYB5D1, NAA38, ICE1, C8orf88, TMEM9B, POLG, KRTAP5-2, THAP2, RNF181, GFPT2, MED20, MYOF, AGO2, RGMA, LMCD1, ACTL8, CSPG4, FUBP3, JTB, UBC, PKIB, NAA60, MINK1,
LRRC7, SYT17, DERL1, POMP, USO1, ACOX1, BTBD7, SERTAD2, NLRP3, GNA11, DENND5A, RFXAP, GRIN2A, ENO3, ZNF74, WASF2, HYAL2, ARHGEF16, PDZD11, PPT1, COPS8, NCBP3, TMEM150C, SLC35D3, SYNGR4,
SNIP1, TUSC3, ALG10, GRIK3, SMIM30, PRKD3, SMDT1, PABPN1, DCTN1, ZNF358, TMEM164, EMP2, PSCA, CHCHD5, LARP1, F3, EMG1, HAPLN1, ADH5, RNF217, C1QTNF8, ANKMY2, C14orf180, RAC2, FHOD1,
ANO3, SPIN2B, STT3B, MAFF, RHEB, SRD5A1, SMIM5, KLHL27, CEACAM7, EMC2, SLC1A2, AFTPH, CTHRC1, WSB2, POLR1A, TRAPPC6A, CKAP5, LZTS3, RASD2, SLC25A40, OXNAD1, SACM1L, ERG, TIMELESS, MRPS31,
DDX60L, TCF3, CDC25C, C5orf46, LURAP1, FAM131A, KCNAB3, AP5S1, GHDC, IFIT1, ATOH8, SPOPL, ZNF33A, KRT77, ZNF607, HERC2, PRMT9, PIK3IP1, ZBTB48, TMX4, TNFRSF10B, MTRF1L, SYS1, SLC25A24, HOXC8,
ACO1, WDR76, NSG2, ARHGAP15, NUBP1, TACR2, SRR, SLC4A1AP, MAP2K7, LYSET, CLIP4, TLR10, SIGLEC5, PTPRR, CDK5RAP1, ACP6, SOX13, ANKRD16, KRTAP21-1, COA8, DUSP12, SAMD4A, TMTC1, PHLDB3, ZNF165,
FABP6, C19orf48P, TXNL4A, NAGPA, NUP98, DYRK4, ATG5, RASAL2, SHB, MYOZ1, ASIP, DDX49, ZNF23, GCFC2, PAIP1, TBCK, PDIA3, CPE, FIBCD1, RNF166, MYH13, FDX1, SFTA2, TPP2, CENPS,
ZCCHC9, TMEM230, GORAB, MAD2L1, IRX5, APOBEC3B, H2BC15, COQ6, PSMD13, FCRL2, POLD4, ITPR2, GXYLT2, FAM177A1, SLC35G1, ZNF696, ZDHHC9, EME1, VLDLR, RAB11B, ZNF529, SYN3, POGLUT1, CNGA3, TTBK1,
MED16, MTA2, GTF2F1, MRPS28, PEPD, SYNPO2, SPATA7, UBR1, TSKS, WDR37, FBXL17, TOMM6, QPRT, SEMA4F, VARS1, SOX8, KIF14, KHDRBS2, TRAJ28, CMKLR1, SPNS1, ACSF3, SLX4, PSMC5, SKIDA1,
USP49, CFAP91, PDZRN3, CFAP61, CD244, TMEM273, SELENOH, DCAF8, TLX2, LNPEP, MEDAG, UNK, ODAD1, ESRP1, FAU, PPIL1, DZANK1, ERAS, TNFSF13B, CYBC1, COX6C, PPIG, OSBPL8, DEPDC5, ABRAXAS2,
SDC1, NPEPL1, PILRB, ADGRG5, LPIN1, LCORL, LCNL1, SESN2, ADAMTS2, LPAR5, MORN4, NQO2, CCDC9, SLC30A6, RASA2, RNF43, KCTD18, DYSF, MYO16, SGCE, CHRDL1, MADD, MAPK8IP3, SYNE2, TSEN34,
ENC1, ABHD8, ZNF382, GOLGA6L2, TLE2, TWIST1, SSBP3, TBC1D1, ARMCX1, TNNC1, HOXA6, DAO, ST6GALNAC1, ISG20, SMIM7, TRAC, IFT22, APOL1, CCDC146, MGST1, FIGNL2, SDSL, FAR1, TMIGD2, VASN,
MARCHF9, MORN1, PABPC1L, PLA2G4C, PIK3CB, CCDC7, COMTD1, ENDOG, AHCY, BCAT1, ZNHIT3, ZNF695, RNPEPL1, NAIF1, CAPN12, ETV6, MED4, PDCD1LG2, GABRB3, NDUFB8, SUDS3, AKAP8, SERTAD1, ST8SIA5, TNFSF13,
YBX3, MYD88, KAT6B, BTBD16, HAUS3, CCDC136, ECE1, MBL2, PTCH1, STK17A, NCAN, ACTR8, PKLR, TK2, ALOX5AP, LUM, FANCA, WWP2, IL1RAP, MRPL30, FMC1, PTGES, NBR1, FSHR, ZC3H3,
OXA1L, SMAD7, ZNF484, TECPR2, INTS15, NAP1L1, RBM39, USP44, SLC2A8, PKP3, ANKRD33, APLF, HOXC11, TEX14, FGF9, GPR143, ADAP1, CACNA1S, EHF, SNX16, FOXO1, NXPE3, LMOD1, CEP120, PTPMT1,
NEK11, PCYOX1, NKX2-3, ALKAL2, TUBE1, ZNF394, FNBP4, LINC03041, ESD, BAZ1B, ZNF776, PIK3R1, PIDD1, SMIM14, ZKSCAN3, MAP7, GNAO1, ABHD5, GPN2, WWOX, MATCAP1, MPC2, PTPA, PSMB2, PTH2,
CLTCL1, PTMA, FICD, CHFR, SIVA1, ACTL6B, ART5, FAAP100, VPS36, PPT2, TERF2IP, NAPG, CBX5, CDS1, HEXD, INTS12, RITA1, PRPF38B, CYTL1, TRMT10C, GLMP, SAE1, CST8, FAM111A, PMM1,
BCL10, WNT2, SLCO5A1, TASP1, SORT1, COQ7, KASH5, RAD52, ZBTB10, MORF4L2, CDK5R1, SIDT2, MCM10, KRTAP12-3, NR5A1, SLC12A4, TMEM187, CYCS, TSEN2, SLC36A3, CISD1, NIP7, ZBTB47, LARS1, KLHL34,
NPAS1, PDIA5, MRPL55, DRC9, ZNF782, PAX9, SNRPB, POLD2, RSPH10B, EVI2A, CLCNKA, ZNF37A, TRPC3, SKP2, NOVA1, YAP1, ADAMTSL5, SAMD9, TBC1D31, KLF10, ZC3HAV1, PIK3R5, YIPF5, KIF20B, CHPF,
VAMP2, PCK2, NAGK, FBXO48, MRPS16, TRIM9, TKFC, IL7, ZFYVE1, RRP15, RIN1, RPS6KL1, EMC6, CAV1, DACT2, AGL, SACK1C, TMSB15A, ZNF790, FAR2, EXO1, GAL, IGDCC4, CRLS1, CD160,
SRRM1, ATF3, SSPOP, TSPAN16, NASP, SMPD3, CBX6, OPRL1, CASP12, PSMB1, AFP, NSMCE4A, ZNF557, HYI, NME9, CD6, ARRDC1, DDX24, CUL7, DIS3L, PAWR, TTF1, MANEA, PARVG, ZNF223,
STOML2, BARHL1, CRIPTO, TMEM198, SLC8A3, SEPTIN6, GBF1, DACT1, GAR1, ZFP36L2, TMBIM4, ZNF552, WASF3, PDGFRA, RANBP10, CPB2, ADAMTS10, MMRN2, SCML4, FOLH1, SLCO1A2, SNORC, C2CD2, ALDH1L2, WDFY4,
NMNAT2, DBF4, ZNF473, PLA2G4E, RGS16, CYP4V2, ARSI, VIPR1, INO80, CCNE1, PXK, ACAP3, FREM2, NEDD8-MDP1, FAM234A, FAM13A, WDTC1, DIABLO, SENP3-EIF4A1, FOSL1, CSNK2A2IP, ENSA, ANKRD37, TBX5, ANKRD2,
ADAMTS6, ABI3BP, PARP15, EPS15, UBE2D1, PPWD1, ANAPC5, KRTAP5-9, COL13A1, C17orf75, DIRAS1, MSC, KBTBD2, FLVCR1, S100A1, URM1, FOXM1, CCT3, GAB2, SELL, SPN, KRT80, PSG6, LRIG2, TP53INP2,
KCTD13, OTUB2, NDUFAF1, UQCRH, DTNBP1, USP25, WASL, PNLIPRP1, EIF4E2, TEX12, RFX5, ODF4, LRWD1, ANGPTL2, LPCAT3, TICAM2, VWA5B2, TNNT1, IRGM, RGS3, VTA1, FER1L6, PDK1, SYT13, KIF7,
ADAMTSL3, SF3B6, MYL10, NDC80, SBNO1, MOV10L1, PTP4A2, GUSB, GALNT17, RNASEH2B, SHC1, ZNF408, UTP11, PNRC2, TM2D1, RCAN2, GRHPR, ACOT7, USH2A, RHOBTB3, CHMP6, TCEAL4, CXCL6, AGGF1, KLHL2,
CARMIL3, RANBP9, LPIN3, ROBO2, ARL11, SLC35D1, ZNF354A, BHLHA15, TAPBPL, ZNF275, CFAP20DC, EPS8L2, PARP3, IGLV1-51, ACYP1, KDM3B, HTRA1, CTNND2, CHM, SHANK2, KCND3, FGF1, TRPM6, ZBTB40, MRGBP,
PI15, CALCR, HGS, CWC25, CEP104, VPS50, ARFGEF1, UGGT1, ASPH, ZNF250, SLC31A2, ARPC5, HOXD10, FRMD4A, TP53AIP1, HPF1, PGC, ICA1L, SERPINB8, RNF168, SLC13A2, RFT1, SLC12A7, NBPF12, RPL10,
METTL5, FOXD4L5, ERMAP, UBE2Q1, TUBB3, ZGRF1, RHO, CTSC, HEATR5A, MFN1, ST6GAL1, DHRS4L2, PAXBP1, CMBL, SPINT2, SRRM5, RRP9, AK7, STAMBP, HAP1, GKAP1, PRKAR2B, DIAPH2, CYP3A43, KRTCAP2,
ZNF597, ADH1C, METRNL, GANAB, DGKG, ZRANB3, NGRN, BTAF1, RAB42, LRRC52, RAB2A, PNO1, SUCLG1, NEGR1, SMARCAD1, RGS7, HNRNPK, COL8A2, BCL2L12, SVBP, PRDM9, CRISP1, NCOR1, MAML3, NUDT14,
GALE, RC3H2, HMG20B, MADCAM1, KCNU1, SYT8, SIRPG, TTC28, SLC26A2, ZNF175, XBP1, MX1, ARID3A, GPAT2, ALDH7A1, OTOA, COL18A1, DIPK2A, SNRNP200, ZNF347, STPG1, KIF3C, SEPTIN7, ENPEP, KBTBD3,
DARS1, RMC1, PHACTR1, SNRPB2, PCDHGC3, DHCR24, LYRM1, ARHGAP26, PRTG, SLC30A3, PTK6, TSSC4, CCNJL, FKBP14, PA2G4, CFAP251, P2RX3, COL4A2, MSI1, FRS2, TBC1D8B, RET, UBR4, CYB5R2, AMOT,
ZAP70, ABCE1, DROSHA, VGLL3, EIF4EBP2, MTMR1, FRMPD4, PGAM5, SF3B1, RBAK-RBAKDN, CRIP2, IKZF5, EDC4, PUS7L, SMIM10, PCMTD1, NMRK2, TMEM9, SLC52A3, SLC67A1, DLGAP3, CBX7, POP7, SP1, ELK1,
INHA, RIBC2, MCM7, GMNC, PCCA, UBALD1, ASB7, ZNF585B, C1orf56, AKAP10, CABLES1, CHMP5, GJC1, SPDYC, TAOK3, ATF1, STX1B, RAB28, CNOT6L, ZNF132, ACTG1, RUBCN, RHBDD1, SEMA4D, NDUFA1,
RPS3, PAGE2, MRPL32, SOX18, KLK8, DYM, LYST, GCC2, RGS5, BATF3, HIRA, PRKCZ, NDUFC2, DGKK, GLE1, WDR75, LRRC59, CD37, DIAPH3, GRHL3, HAT1, TMEM74B, TTC39C, YIPF7, TYW1,
BLACE, RIMS3, SLC19A2, DLG2, PEAK1, KLC2, GATB, TMEM150A, NMRK1, F2, SPDYA, EED, ACVR2B, ACBD3, BBS1, AGRP, PLCE1, ARMCX5, PTPRJ, DZIP3, NEU4, AGPAT2, FGF16, PLOD1, CIC,
EPHA10, WDR83, POGZ, KLHDC7A, POU2F1, DDR2, DNAH5, CYP24A1, TBL1X, MB, ZKSCAN1, RHBDF1, STBD1, OGFRL1, PTPRD, HNF4A, METTL13, PAX5, SFT2D2, F2RL1, VPS37D, ITGA2, NPDC1, TNS2, PKP4,
PPFIA3, UBA52, GLOD4, ZNF319, SLC11A2, PAQR8, ZNF845, NUP35, FOXO6, R3HDM2, U2SURP, SPSB3, ZNF699, LCN8, GKN1, TBC1D24, PNN, CST3, HIVEP1, TMEM186, DNAJC27, LPIN2, HOXB9, RFX8, SPRING,
GNAZ, TTBK2, TOP1, NDRG3, SLIRP-OT1, DGLUCY, ASH2L, MTHFD2, ACTR1A, CCDC102A, MED27, PAXIP1, KCNIP2, D2HGDH, MRPL44, RFX3, SSTR1, RAB10, HLA-A, MAP3K5, TLX1, RUNX1, ARHGDIG, CPXM1, KIAA1143
